Organism: Canis lupus familiaris
Source: Gene Ontology annotations
Aspect: biological process
Evidence codes: IEA electronic annotation

Genes annotated directly (1):
- CORO1A (coronin 1A): involved in, IEA

Further genes annotated to more specific terms (10):
RAB39A CLN3 RAB20 PIKFYVE RAB32 RAB7A RAB29 ARL8B RAB38 RAB7B

GO term: phagolysosome assembly
The process that results in the fusion of a phagosome, a vesicle formed by phagocytosis, with a lysosome.
Identifier: GO:0001845
Parent terms: is a lysosome organization; is a vesicle organization; is a organelle assembly; part of phagocytosis; part of phagosome maturation
Child terms with annotated genes: phagosome-lysosome fusion (10)
